Organism: Danio rerio
Source: ZFIN single-gene phenotypes, by affected structure or process
Aspect: biological process

Genes whose perturbation gives this phenotype (1):
- gtpbp3 (GTP binding protein 3, mitochondrial): (increased occurrence) gtpbp3<zf2239/zf2239> (AB) ZDB-PUB-190328-4

Phenotype: mitochondrial alanyl-tRNA aminoacylation
The process of coupling alanine to alanyl-tRNA in a mitochondrion, catalyzed by alanyl-tRNA synthetase. In tRNA aminoacylation, the amino acid is first activated by linkage to AMP and then transferred to either the 2'- or the 3'-hydroxyl group of the 3'-adenosine residue of the tRNA.
Identifier: GO:0070143
Parent terms: is a alanyl-tRNA aminoacylation; is a tRNA aminoacylation for mitochondrial protein translation
